microRNA set: GO0009409 response to cold
Species: Mus musculus
Database: miEAA, miRWalk GO mature

microRNAs (5):
mmu-miR-297a-5p, mmu-miR-24-3p, mmu-miR-15a-5p, mmu-miR-30e-5p, mmu-miR-17-5p
